Organism: Saccharomyces cerevisiae S288C
Source: Gene Ontology annotations
Aspect: cellular component
Evidence codes: IBA biological aspect of ancestor; IEA electronic annotation

Genes annotated directly (3):
- MYO1 (myosin 1): located in, IEA
- TPM1 (tropomyosin TPM1): is active in, IBA
- TPM2 (tropomyosin TPM2): is active in, IBA

Further genes annotated to more specific terms (18):
- INN1 (Inn1p)
- IQG1 (Iqg1p)
- BSP1 (Bsp1p)
- SPA2 (Spa2p)
- MLC2 (Mlc2p)
- CAP2 (F-actin-capping protein subunit beta)
- CYK3 (Cyk3p)
- ZIP1 (Zip1p)
- BUD3 (Bud3p)
- ACT1 (actin)
- BNR1 (formin BNR1)
- BUD4 (Bud4p)
- GRR1 (SCF ubiquitin ligase complex subunit GRR1)
- HOF1 (formin-binding protein HOF1)
- SPH1 (Sph1p)
- MLC1 (Mlc1p)
- BNI1 (formin BNI1)
- CAP1 (Cap1p)

GO term: actomyosin contractile ring
A cytoskeletal structure composed of actin filaments and myosin that forms beneath the plasma membrane of many cells, including animal cells and yeast cells, in a plane perpendicular to the axis of the spindle, i.e. the cell division plane. In animal cells, the contractile ring is located at the cleavage furrow. In budding fungal cells, e.g. mitotic S. cerevisiae cells, the contractile ring forms at the mother-bud neck before mitosis.
Identifier: GO:0005826
Synonyms: CAR; contractile actomyosin ring
Parent terms: is a contractile ring; part of cortical actin cytoskeleton; part of cell division site
Child terms with annotated genes: mitotic actomyosin contractile ring (21)
